# miR 127 In Mesendoderm Differentiation WP3991

Organism: Mus musculus
Source: Enrichr library WikiPathways 2024 Mouse
Set type: genes taking part in a curated pathway
Resource: https://www.wikipathways.org/

Genes (9):
- Lefty2 (left-right determination factor 2)
- Smad2 (SMAD family member 2)
- Acvr2a (activin receptor IIA)
- Acvr1 (activin A receptor, type 1)
- T (brachyury, T-box transcription factor T)
- Nodal (nodal growth differentiation factor)
- Smad4 (SMAD family member 4)
- Cfc1 (cryptic, EGF-CFC family member 1)
- Foxa2 (forkhead box A2)
